cerebral edema
Rattus norvegicus, Rat Genome Database, Mammalian Phenotype annotations

excess accumulation of water in the intra- and/or extracellular spaces of the brain

Identifier: MP:0011854
Synonyms: brain edema; brain oedema; brain swelling; cerebral oedema; swelling of the brain; wet brain
Parent terms: is a edema; is a abnormal brain morphology

Genes whose perturbation gives this phenotype (1):
- Hvcn1 (hydrogen voltage-gated channel 1): PMID:31250553
